Gene set: BACE2
Species: Homo sapiens
Database: Harmonizome dataset KEA Substrates of Kinases
Description: beta-site APP-cleaving enzyme 2. This gene encodes an integral membrane glycoprotein that functions as an aspartic protease. The encoded protein cleaves amyloid precursor protein into amyloid beta peptide, which is a critical step in the etiology of Alzheimer's disease and Down syndrome. The protein precursor is further processed into an active mature peptide. Alternative splicing results in multiple transcript variants. [provided by RefSeq, Jul 2013] (NCBI Entrez Gene Database, 25825)
Link: http://www.ncbi.nlm.nih.gov/gene/25825
Set type: kinase
Association: substrate-kinase associations from low-throughput or high-throughput phosphoproteomics data
Measurement: association by data aggregation

Genes (1):
- APP (amyloid beta precursor protein)
